# phenylalanine-tRNA ligase activity

Organism: Nakaseomyces glabratus CBS 138
Source: Gene Ontology annotations
Aspect: molecular function
Evidence codes: IEA electronic annotation

Catalysis of the reaction: ATP + L-phenylalanine + tRNA(Phe) = AMP + diphosphate + L-phenylalanyl-tRNA(Phe).

Genes annotated directly (1):
- CAGL0H08602g: enables, IEA

Identifier: GO:0004826
Synonyms: phenylalanyl-tRNA synthetase activity
Parent terms: is a aminoacyl-tRNA ligase activity
